# non-functioning pancreatic endocrine tumor

Organism: Rattus norvegicus
Source: Rat Genome Database disease ontology annotations
Evidence codes: ISO sequence orthology

Genes annotated directly (3):
- Cdk4 (cyclin-dependent kinase 4): ISO PMID:29149451
- Cdk6 (cyclin-dependent kinase 6): ISO PMID:29149451
- Arid1a (AT-rich interaction domain 1A): exacerbates, ISO PMID:32282764

Identifier: DOID:7698
Synonyms: Non-functioning endocrine pancreatic tumors
Parent terms: is a pancreatic cancer; is a islet cell tumor
